Organism: Homo sapiens
Source: Enrichr library DepMap WG CRISPR Screens Sanger CellLines 2019
Set type: genes whose CRISPR knockout reduces the fitness of a cancer cell line
Resource: https://depmap.org/

Genes (474):
AASS, ACSL4, ACTB, ADCK2, ADCY8, ADRM1, AGPAT2, AGTR1, AK4, ALG10B, AMY1B, ANGPTL5, ANKRD34B, ANTKMT, ANXA13, AOAH, ARF1, ARFRP1, ARHGAP5, ARHGEF12, ARHGEF5, ARHGEF7, ARL10, ARL11, ARPC3,
ATAD2, ATAD5, ATG14, ATG3, ATP11C, ATP5MF, ATP5MK, ATP5PO, AVPR1A, AXDND1, BAG4, BDP1, BIRC2, BLTP1, BMP8A, BOD1L1, BPGM, BRAP, BRAT1, BRD2, BRD7, BRPF3, BTAF1, BTBD6, BTF3,
C4orf51, CAD, CC2D1A, CCAR1, CCDC158, CCDC43, CCDC85C, CCIN, CCNC, CCNE1, CD2AP, CDC25A, CDH1, CDK2, CEBPD, CELSR2, CENPU, CEP104, CEP192, CEPT1, CFC1B, CFLAR, CHCHD1, CHD8, CHRAC1,
CLDND2, CNTNAP2, COG1, COG3, COG6, COG8, COQ10B, COX4I1, COX6A1, COX6B1, COX6C, COXFA4, CPSF4, CRYAB, CTDNEP1, CTNNBIP1, CTPS1, CXXC1, DBN1, DDIT4, DDX28, DDX3X, DDX42, DDX51, DDX55,
DEFB114, DEFB118, DEFB128, DNAJC11, DNAJC9, DNMT1, DPY30, DRAP1, DROSHA, DUSP5, DYNLL1, EEF2KMT, EFNA3, EHMT2, ENPP3, EP400, ERAP1, ESCO2, ETNK1, EXOC1, EXTL3, F8A3, FAM153B, FAM156A, FAM204A,
FARS2, FECH, FGFBP3, FGG, FNBP4, FOXS1, FRYL, FTSJ3, GFM1, GLI1, GLRX2, GOSR1, GPR20, GPX4, GRXCR2, GSTCD, GTF3C4, GTPBP8, GZF1, H1-8, H2AB3, H2AC18, H2AC20, H2AC4, H2AC7,
H2BC21, HAP1, HAS1, HEPN1, HGS, HLA-DQB2, HMG20A, HMGB3, HNF1B, HNRNPA1, HNRNPCL1, HOXD13, HPCAL1, HPD, HS6ST1, HSPD1, HUWE1, IDI1, IL17D, IMPDH2, INPP5B, INTS10, INTS12, IPO7, IPPK,
IRF2BP2, ISCA1, ISCA2, ITPRID2, JMJD7-PLA2G4B, KANSL1, KCNJ9, KCNK9, KDM1A, KDM2A, KDM6A, KIAA1614, KIDINS220, KIF7, KIFBP, KLF16, KLF5, KMT2D, KPNA4, KRAS, KRT86, KRTAP10-9, KRTAP4-12, L3MBTL3, LACTB,
LCE2B, LEMD3, LIG3, LMNA, LMTK1, LOC729020, LPGAT1, LRP4, LRRC1, LRRC37A3, LYRM7, MAEA, MAGEA2, MAGED4, MAGED4B, MAGT1, MAP1LC3B, MARK2, MARS2, MBTD1, MDH2, MDM2, MECOM, MED12, MEST,
METTL17, METTL18, MIMS1, MIPEP, MIS18A, MITD1, MIX23, MOB4, MRGPRX3, MRPL10, MRPL17, MRPL22, MRPL23, MRPL32, MRPL35, MRPL40, MRPL41, MRPL43, MRPL44, MRPL45, MRPL46, MRPL57, MRPL58, MRPS18A, MRPS28,
MRPS34, MRPS7, MT1A, MT1B, MTIF2, MTPAP, MTRR, MYG1, MYO1G, MYO9B, NAA25, NACA, NAIP, NAMPT, NBAS, NCKAP5L, NCOA4, NDOR1, NDUFA1, NDUFA11, NDUFA13, NDUFA6, NDUFA8, NDUFAF4, NDUFB10,
NDUFB7, NDUFC2, NDUFS2, NDUFS3, NDUFS5, NDUFS8, NFKB1, NFRKB, NHLRC2, NISCH, NKAIN4, NOL11, NOMO1, NOTCH2NLA, NSD2, NT5C1B-RDH14, NUDT11, NUMA1, NXF2, NXT1, OCRL, ODF1, OGA, OIP5, OSBP,
PAICS, PAK2, PANK4, PARD3, PARL, PARP11, PAX8, PAXBP1, PCBD2, PCDH17, PCNP, PCNX2, PCP4, PDCD2, PDCD5, PDE12, PDE8B, PDSS1, PDXP, PEAR1, PGAM1, PGRMC1, PICALM, PIGK, PIGW,
PIK3C2A, PIK3C3, PIK3CA, PIM3, PIP5K1A, PITPNB, PITRM1, PKLR, PLA2G4B, PLEC, PM20D1, PM20D2, PNISR, POLE3, POLQ, POLR1E, PON2, POU5F1, PPAN-P2RY11, PPAT, PPIE, PPP1R15B, PPP2R1B, PPP2R3B, PPP6R3,
PRDM10, PRP4K, PSG11, PSMC5, PTAR1, PTCD3, PTDSS1, PTMA, PTP4A3, PUSL1, PZP, RAB14, RAB1A, RAB28, RAB3GAP2, RAB9A, RAD52, RBFA, RER1, RGPD2, RHOXF2B, RIC1, RNF168, ROMO1, RPL36AL,
RPL9, RPP25L, RPRD1B, RRAGA, RSPH10B2, RSPRY1, SART1, SBK1, SCAF1, SCAF11, SCAP, SCYL1, SDHAF1, SDHAF2, SDHD, SH3BP5L, SHC3, SKIC3, SKP2, SLC12A7, SLC25A28, SLC25A46, SLC30A7, SLC30A9, SLC38A2,
SLC7A1, SMG7, SMOC2, SNAP23, SNAPIN, SOD2, SOWAHC, SOX17, SOX2, SPINT2, SRF, SRPK2, STAMBP, STARD6, STK3, TAF4B, TAF5, TBC1D20, TBCC, TBP, TCEAL3, TCEAL9, TFAM, TFEC, THRAP3,
TIMM22, TIMM23, TMEM126B, TMEM216, TOR1AIP2, TRAPPC13, TRAPPC4, TRIM37, TRPM7, TSC2, TSC22D2, TSGA10, TUFM, UBC, UBE2N, UBE3D, UQCC3, UQCR10, UQCRB, UQCRQ, USE1, USP32, USP7, USP8, VHL,
VMA22, VPS13D, VPS37A, VPS52, VPS54, VSTM5, WAPL, WDR46, WDR7, WDR74, WNK1, XPR1, XRCC4, XRN1, YEATS4, YPEL5, YY1, ZC3H13, ZCCHC13, ZMAT2, ZNF320, ZNF417, ZNF574, ZNF585A

Gene set: OVMIU
